Organism: Canis lupus familiaris
Source: Gene Ontology annotations
Aspect: biological process
Evidence codes: IEA electronic annotation

Genes annotated directly (1):
- WNT6 (Wnt family member 6): involved in, IEA

Further genes annotated to more specific terms (4):
ODAPH AMTN CFTR ENAM

GO term: positive regulation of tooth mineralization
Any process that activates or increases the frequency, rate or extent of tooth mineralization, the deposition of calcium salts in tooth structures.
Identifier: GO:0070172
Parent terms: is a positive regulation of biomineral tissue development; is a regulation of tooth mineralization
Regulates: positively regulates tooth mineralization
Child terms with annotated genes: positive regulation of enamel mineralization (4)
